KLHL26 (Homo sapiens): relations recorded in curated interaction databases

KLHL26 interacts with ACIN1 (IntAct/HPRD) [PMID 16169070]; ANKMY2 (IntAct/BioGRID) [PMID 28514442, 33961781]; ANKS1A (BioGRID) [PMID 32296183]; AQP1 (IntAct/BioGRID) [PMID 32296183]; ARIH1 (BioGRID) [PMID 27565346]; BLOC1S5-TXNDC5 (BioGRID) [PMID 33961781]; CAMK2G (BioGRID) [PMID 33961781]; CCL21 (IntAct/BioGRID) [PMID 28514442, 33961781]; CCL3L1 (BioGRID) [PMID 33961781]; CCL3L3 (BioGRID) [PMID 33961781]; CCT2 (BioGRID) [PMID 33961781]; CCT6A (BioGRID) [PMID 33961781]; CCT6B (BioGRID) [PMID 33961781]; CD209 (BioGRID) [PMID 26186194]; CFTR (IntAct) [PMID 29924966]; CGA (BioGRID) [PMID 33961781]; COPS5 (IntAct/BioGRID) [PMID 21145461]; COPS6 (IntAct) [PMID 21145461]; CRYBB3 (BioGRID) [PMID 33961781]; CSPP1 (IntAct/BioGRID) [PMID 26186194, 28514442]; CUL3 (IntAct/BioGRID) [PMID 21145461, 28514442, 30190310, 33961781, 34591642, 34878901 and 1 more]; DCUN1D1 (IntAct/BioGRID) [PMID 21145461]; DDX39A (BioGRID) [PMID 32393512]; DNAJA2 (BioGRID) [PMID 33961781]; DNAJB4 (BioGRID) [PMID 33961781].
KLHL26 interacts with DNAL4 (BioGRID) [PMID 33961781]; ENC1 (IntAct) [PMID 30190310]; ENKD1 (IntAct/BioGRID) [PMID 32296183]; FAM219B (BioGRID) [PMID 33961781]; FAM241A (BioGRID) [PMID 33961781]; FBXL17 (IntAct) [PMID 30190310]; FEM1A (BioGRID) [PMID 33961781]; FOXH1 (IntAct/BioGRID) [PMID 32296183]; HNRNPL (BioGRID) [PMID 28611215]; HSP90AA1 (BioGRID) [PMID 22939624]; HSP90AB1 (IntAct) [PMID 22939624]; HSPA2 (BioGRID) [PMID 33961781]; HSPA8 (BioGRID) [PMID 33961781]; IGFBP4 (BioGRID) [PMID 33961781]; INCA1 (IntAct/BioGRID) [PMID 32296183]; IPP (IntAct/BioGRID) [PMID 30190310, 33961781]; ISG15 (BioGRID) [PMID 34599178]; KCTD9 (IntAct/BioGRID) [PMID 32296183]; KDM5A (BioGRID) [PMID 33961781]; KISS1 (BioGRID) [PMID 33961781]; KLHL12 (IntAct/BioGRID) [PMID 27716508, 30190310, 33961781, 35120648]; KLHL13 (IntAct) [PMID 21145461, 30190310]; KLHL14 (IntAct/BioGRID) [PMID 26186194, 28514442, 33961781]; KLHL2 (IntAct) [PMID 30190310]; KLHL20 (IntAct/BioGRID) [PMID 26186194, 28514442, 33961781].
KLHL26 interacts with KLHL21 (IntAct) [PMID 30190310]; KLHL22 (IntAct/BioGRID) [PMID 28514442, 30190310, 33961781]; KLHL24 (IntAct) [PMID 30190310]; KLHL25 (IntAct) [PMID 30190310]; KLHL28 (IntAct/BioGRID) [PMID 28514442, 33961781]; KLHL3 (BioGRID) [PMID 33961781]; KLHL9 (IntAct/BioGRID) [PMID 30190310, 33961781]; MATN2 (BioGRID) [PMID 33961781]; MBIP (IntAct/BioGRID) [PMID 26186194, 28514442, 33961781]; MYZAP (BioGRID) [PMID 26186194, 28514442, 33961781]; MZB1 (BioGRID) [PMID 33961781]; NPAS1 (BioGRID) [PMID 33961781]; NUDC (IntAct) [PMID 25036637]; NUDCD2 (IntAct) [PMID 25036637]; NUDCD3 (IntAct/BioGRID) [PMID 25036637, 33961781]; NUDT22 (IntAct/BioGRID) [PMID 32296183]; OTX1 (IntAct/BioGRID) [PMID 32296183]; PCMT1 (BioGRID) [PMID 26186194]; PEF1 (BioGRID) [PMID 27716508]; PHF8 (BioGRID) [PMID 33961781]; PITX1 (IntAct/BioGRID) [PMID 32296183]; POGZ (IntAct/BioGRID) [PMID 32296183]; POLR2M (IntAct/BioGRID) [PMID 26186194, 28514442, 33961781]; PPP1R21 (IntAct/BioGRID) [PMID 28514442, 33961781]; PRR15 (BioGRID) [PMID 33961781].
KLHL26 interacts with PRR35 (IntAct/BioGRID) [PMID 32296183]; PYCR3 (BioGRID) [PMID 33961781]; REG4 (IntAct/BioGRID) [PMID 28514442, 33961781]; RTN4R (BioGRID) [PMID 33961781]; SORBS3 (BioGRID) [PMID 33961781]; SPINT2 (BioGRID) [PMID 26186194]; TARDBP (IntAct) [PMID 32814053]; TRIM25 (BioGRID) [PMID 29117863]; TRMT61A (BioGRID) [PMID 33961781]; TXNDC5 (IntAct/BioGRID) [PMID 26186194, 28514442]; UBE2M (BioGRID) [PMID 28581483]; UBQLN4 (IntAct/BioGRID/HPRD) [PMID 16713569]; UBXN6 (BioGRID) [PMID 33961781]; VBP1 (BioGRID) [PMID 33961781]; ZIC1 (IntAct/BioGRID) [PMID 32296183]; ZNRD2 (IntAct/BioGRID) [PMID 28514442, 33961781].
KLHL26 is in a complex with CUL3 (IntAct) [PMID 14681455, 24959344, 29249570, 35580799]; RBX1 (IntAct) [PMID 14681455, 24959344, 29249570, 35580799].